gamma-glutamyl-peptidase activity
Xenopus laevis, Gene Ontology annotations

Catalysis of the cleavage of a gamma-linked glutamate bond.

Identifier: GO:0034722
Parent terms: is a cysteine-type peptidase activity; is a omega peptidase activity
Aspect: molecular function
Evidence codes: IEA electronic annotation

Genes annotated directly (2):
- ggh.2.L (gamma-glutamyl hydrolase (conjugase, folylpolygammaglutamyl hydrolase) gene 2 L homeolog): enables, IEA
- ggh.L (gamma-glutamyl hydrolase (conjugase, folylpolygammaglutamyl hydrolase) L homeolog): enables, IEA
